Gene list: nucleoside diphosphate catabolic process
Species: Homo sapiens
Database: Harmonizome dataset GO Biological Process Annotations 2015
Description: The chemical reactions and pathways resulting in the breakdown of a nucleoside diphosphate, a compound consisting of a nucleobase linked to a deoxyribose or ribose sugar esterified with diphosphate on the sugar. (Gene Ontology, GO_0009134)
Link: http://amigo.geneontology.org/amigo/term/GO:0009134
Set type: biological process

Genes (8):
- ENTPD1 (ectonucleoside triphosphate diphosphohydrolase 1)
- ENTPD2 (ectonucleoside triphosphate diphosphohydrolase 2)
- ENTPD3 (ectonucleoside triphosphate diphosphohydrolase 3)
- ENTPD4 (ectonucleoside triphosphate diphosphohydrolase 4)
- NUDT16 (nudix hydrolase 16)
- NUDT18 (nudix hydrolase 18)
- NUDT5 (nudix hydrolase 5)
- NUDT9 (nudix hydrolase 9)
